Organism: Homo sapiens
Source: Harmonizome dataset DisGeNET Gene-Disease Associations
Set type: disease
Association: gene-disease associations curated from genetic association studies
Measurement: genetic association by data aggregation from genome-wide association and other genetic association studies

Genes (41):
- ACSF3 (acyl-CoA synthetase family member 3)
- ADGRV1 (adhesion G protein-coupled receptor V1)
- ARHGEF9 (Cdc42 guanine nucleotide exchange factor 9)
- ATXN10 (ataxin 10)
- CACNA1D (calcium voltage-gated channel subunit alpha1 D)
- CLCN4 (Cl-/H+ antiporter 4)
- CLN8 (CLN8 transmembrane ER and ERGIC protein)
- CRIPT (CXXC repeat containing interactor of PDZ3 domain)
- EPM2A (EPM2A glucan phosphatase, laforin)
- FIG4 (FIG4 phosphoinositide 5-phosphatase)
- GABRA1 (gamma-aminobutyric acid type A receptor subunit alpha1)
- GABRD (gamma-aminobutyric acid type A receptor subunit delta)
- GABRG2 (gamma-aminobutyric acid type A receptor subunit gamma2)
- GAL (galanin and GMAP prepropeptide)
- GAMT (guanidinoacetate N-methyltransferase)
- GNB1 (G protein subunit beta 1)
- HCN1 (hyperpolarization activated cyclic nucleotide gated potassium channel 1)
- LGI1 (leucine rich glioma inactivated 1)
- MICAL1 (microtubule associated monooxygenase, calponin and LIM domain containing 1)
- MTHFS (methenyltetrahydrofolate synthetase)
- MTOR (mechanistic target of rapamycin kinase)
- NHLRC1 (NHL repeat containing E3 ubiquitin protein ligase 1)
- PCDH19 (protocadherin 19)
- PHOX2B (paired like homeobox 2B)
- PNPLA8 (patatin like domain 8, phospholipase A2)
- POGZ (pogo transposable element derived with ZNF domain)
- RELN (reelin)
- SCN1A (sodium voltage-gated channel alpha subunit 1)
- SCN1B (sodium voltage-gated channel beta subunit 1)
- SCN2A (sodium voltage-gated channel alpha subunit 2)
- SCN8A (sodium voltage-gated channel alpha subunit 8)
- SCN9A (sodium voltage-gated channel alpha subunit 9)
- ST20-MTHFS (ST20-MTHFS readthrough)
- STX1B (syntaxin 1B)
- STXBP1 (syntaxin binding protein 1)
- TBC1D24 (TBC1 domain family member 24)
- TRIM8 (tripartite motif containing 8)
- TSC1 (TSC complex subunit 1)
- TSC2 (TSC complex subunit 2)
- USP7 (ubiquitin specific peptidase 7)
- VPS11 (VPS11 core subunit of CORVET and HOPS complexes)

Set: Complex Partial Seizure With Impairment Of Consciousness
Link: https://www.disgenet.org/browser/0/1/0/C0270834
